PMC10910758__F4
Homo sapiens, Harmonizome dataset PFOCR Pathway Figure Associations 2024

NFKB signalling during chondrogenesis in endochondral ossification (Pathway Figure Optical Character Recognition, )

Study: PMC10910758
Link: https://pfocr.wikipathways.org/figures/PMC10910758__F4.html
Set type: pathway
Association: protein-pathway associations extracted from figures in published literature
Measurement: association by literature curation

Genes (10):
- BMP2 (bone morphogenetic protein 2)
- BMP7 (bone morphogenetic protein 7)
- PDK1 (pyruvate dehydrogenase kinase 1)
- BMP4 (bone morphogenetic protein 4)
- RUNX2 (RUNX family transcription factor 2)
- MSC (musculin)
- IGF1 (insulin like growth factor 1)
- SOX9 (SRY-box transcription factor 9)
- RSPO2 (R-spondin 2)
- RAC1 (Rac family small GTPase 1)
